Organism: Homo sapiens
Source: Harmonizome dataset GO Cellular Component Annotations 2023
Set type: cellular component
Association: gene-cellular component associations from curated gene annotations
Measurement: association by literature curation

Genes (32):
GGTA1, RAB34, TRAPPC4, ZFYVE1, PLK3, LYSET, AKAP9, COG2, TMBIM4, GOLGA7, MGAT4D, GALNT2, GOLPH3L, MGAT4B, USO1, OCRL, MARCHF9, GOLGA5, VRK1, LPCAT2, MGAT4A, RAB27B, RAB30, GCNT1, RAB14,
NSF, STX16, MARCHF4, SORL1, GOLPH3, GOLGB1, CLN3

Set: Golgi stack
The set of thin, flattened membrane-bounded compartments, called cisternae, that form the central portion of the Golgi complex. The stack usually comprises cis, medial, and trans cisternae; the cis- and trans-Golgi networks are not considered part of the stack. (Gene Ontology, GO_0005795)
Link: http://amigo.geneontology.org/amigo/term/GO:0005795
